Organism: Mus musculus
Source: MouseCyc, ConsensusPathDB

Genes (19):
Mtmr3, Plcg2, Pip4k2a, Plcd4, Plcb1, Plcd1, Plcb2, Plcd3, Pip4k2c, Plce1, Plcz1, Pip4p2, Plcb3, Pip4p1, Plcg1, Mtmr14, Plch1, Pip4k2b, Plch2

Pathway: D-myo-inositol-5-phosphate metabolism
